diabetes mellitus, type 2; fetal diseases; malnutrition; starvation
Homo sapiens, Harmonizome dataset GAD Gene-Disease Associations

disease cluster belonging to disease group metabolic (Genetic Association Database)

Set type: disease
Association: gene-disease associations curated from genetic association studies
Measurement: genetic association by data aggregation from genome-wide association and other genetic association studies

Genes (8):
CDKAL1 CDKN2A CDKN2B HHEX IGF2BP2 KCNJ11 SLC30A8 TCF7L2
